microRNA set: peptidyl-glutamic acid modification (GO:0018200)
Species: Homo sapiens
Database: miEAA, GO Annotations indirect mature

microRNAs (2):
- hsa-miR-877-3p
- hsa-miR-98-5p
